Organism: Homo sapiens
Source: DisGeNET, all sources
Class: Disease or Syndrome

Score 0.1 to 0.3 (4):
- MEFV (MEFV innate immunity regulator, pyrin)
- SAA1 (serum amyloid A1)
- NLRP3 (NLR family pyrin domain containing 3)
- SLC7A7 (solute carrier family 7 member 7)

Score below 0.1, mostly text-mined (16):
FGA, GSN, LYZ, SAA2, FCGRT, LECT2, TNFRSF1A, APCS, APOA1, APOE, GEM, IL1RN, KIR3DL1, LGALS3, VEGFA, IGAN1

Disease: Amyloid nephropathy
UMLS: C0268382
